PKA Activation R-HSA-163615
Homo sapiens, Enrichr library Reactome 2022

Set type: genes taking part in a curated pathway
Resource: https://reactome.org/download-data

Genes (17):
- ADCY8 (adenylate cyclase 8)
- PRKACB (protein kinase cAMP-activated catalytic subunit beta)
- NBEA (neurobeachin)
- ADCY1 (adenylate cyclase 1)
- ADCY7 (adenylate cyclase 7)
- PRKAR1B (protein kinase cAMP-dependent type I regulatory subunit beta)
- PRKACG (protein kinase cAMP-activated catalytic subunit gamma)
- PRKCA (protein kinase C alpha)
- ADCY6 (adenylate cyclase 6)
- PRKAR2B (protein kinase cAMP-dependent type II regulatory subunit beta)
- CALM1 (calmodulin 1)
- ADCY4 (adenylate cyclase 4)
- ADCY2 (adenylate cyclase 2)
- ADCY9 (adenylate cyclase 9)
- PRKAR1A (protein kinase cAMP-dependent type I regulatory subunit alpha)
- ADCY5 (adenylate cyclase 5)
- PRKAR2A (protein kinase cAMP-dependent type II regulatory subunit alpha)
